microRNA set: Gria2
Species: Mus musculus
Database: miEAA, miRTarBase mature

microRNAs (8):
- mmu-miR-324-3p
- mmu-let-7b-5p
- mmu-miR-340-5p
- mmu-miR-30e-5p
- mmu-miR-9-5p
- mmu-miR-26a-5p
- mmu-miR-223-3p
- mmu-miR-425-5p
